regulation of collagen biosynthetic process (GO:0032965)
Danio rerio, FishEnrichr library GO Biological Process GeneRIF Predicted zscore

Set type: genes predicted for the term from their co-expression with genes already linked to it

Genes (109):
- ackr3b (atypical chemokine receptor 3b)
- adgra2 (adhesion G protein-coupled receptor A2)
- adgrg6 (adhesion G protein-coupled receptor G6)
- ajuba (ajuba LIM protein)
- and1 (actinodin1)
- and2 (actinodin2)
- anxa3a (annexin A3a)
- aqp3a (aquaporin 3a)
- atp2a1 (ATPase sarcoplasmic/endoplasmic reticulum Ca2+ transporting 1)
- bmp2a (bone morphogenetic protein 2a)
- boc (BOC cell adhesion associated, oncogene regulated)
- cav1 (caveolin 1)
- cavin1b (caveolae associated protein 1b)
- cd2ap (CD2 associated protein)
- cdon (cell adhesion associated, oncogene regulated)
- cemip2 (cell migration inducing hyaluronidase 2)
- cfl1l (cofilin 1 (non-muscle), like)
- col10a1a (collagen, type X, alpha 1a)
- col11a2 (collagen, type XI, alpha 2)
- col12a1a (collagen, type XII, alpha 1a)
- col12a1b (collagen, type XII, alpha 1b)
- col18a1a (collagen type XVIII alpha 1 chain a)
- col1a1a (collagen, type I, alpha 1a)
- col1a1b (collagen, type I, alpha 1b)
- col1a2 (collagen, type I, alpha 2)
- col2a1b (collagen, type II, alpha 1b)
- col4a5 (collagen type IV alpha 5 chain)
- col4a6 (collagen, type IV, alpha 6)
- crabp2a (cellular retinoic acid binding protein 2, a)
- creb3l2 (cAMP responsive element binding protein 3 like 2)
- csnk1da (casein kinase 1, delta a)
- dlx3b (distal-less homeobox 3b)
- egfl6 (EGF like domain multiple 6)
- enpp2 (ectonucleotide pyrophosphatase/phosphodiesterase 2)
- ephb4b (eph receptor B4b)
- erbb2 (erb-b2 receptor tyrosine kinase 2)
- erbb3a (erb-b2 receptor tyrosine kinase 3a)
- fbn3 (fibrillin 3)
- fgfr1a (fibroblast growth factor receptor 1a)
- fgfr2 (fibroblast growth factor receptor 2)
- fn1a (fibronectin 1a)
- foxc1a (forkhead box C1a)
- foxc1b (forkhead box C1b)
- fras1 (Fraser extracellular matrix complex subunit 1)
- frem1a (Fras1 related extracellular matrix 1a)
- frem1b (Fras1 related extracellular matrix 1b)
- frem2a (FRAS1 related extracellular matrix 2a)
- frem3 (Fras1 related extracellular matrix 3)
- fzd2 (frizzled class receptor 2)
- gli2a (GLI family zinc finger 2a)
- gpc4 (glypican 4)
- grhl1 (grainyhead like transcription factor 1)
- hapln1a (hyaluronan and proteoglycan link protein 1a)
- hmcn2 (hemicentin 2)
- hspg2 (heparan sulfate proteoglycan 2)
- inppl1a (inositol polyphosphate phosphatase like 1a)
- ism1 (isthmin 1)
- itga8 (integrin subunit alpha 8)
- itgb1a (integrin subunit beta 1a)
- jag1b (jagged canonical Notch ligand 1b)
- jupa (junction plakoglobin a)
- kremen1 (kringle containing transmembrane protein 1)
- krt8 (keratin 8)
- lamb1a (laminin subunit beta 1a)
- loxl3b (lysyl oxidase like 3b)
- lrp5 (low density lipoprotein receptor-related protein 5)
- ltbp3 (latent transforming growth factor beta binding protein 3)
- lum (lumican)
- mdka (midkine a)
- mmp11a (matrix metallopeptidase 11a)
- mmp14a (matrix metallopeptidase 14a (membrane-inserted))
- mmp14b (matrix metallopeptidase 14b (membrane-inserted))
- mmp15a (matrix metallopeptidase 15a)
- mmp2 (matrix metallopeptidase 2)
- myh9a (myosin, heavy chain 9a, non-muscle)
- net1 (neuroepithelial cell transforming 1)
- notch3 (notch receptor 3)
- pax9 (paired box 9)
- pcdh18b (protocadherin 18b)
- pdgfra (platelet-derived growth factor receptor, alpha polypeptide)
- pdgfrb (platelet-derived growth factor receptor, beta polypeptide)
- piezo1 (piezo type mechanosensitive ion channel component 1 (Er blood group))
- plod1a (procollagen-lysine, 2-oxoglutarate 5-dioxygenase 1a)
- plxnb2a.1 (plexin b2a, tandem duplicate 1)
- prdm5 (PR domain containing 5)
- prp
- quob (quattro b)
- sdc2 (syndecan 2)
- serpinh1b (serpin peptidase inhibitor, clade H (heat shock protein 47), member 1b)
- sfrp2 (secreted frizzled-related protein 2)
- slit3 (slit homolog 3 (Drosophila))
- smyhc1 (slow myosin heavy chain 1)
- sox21a (SRY-box transcription factor 21a)
- sox9a (SRY-box transcription factor 9a)
- sp9 (sp9 transcription factor)
- sparc (secreted protein, acidic, cysteine-rich (osteonectin))
- tfap2a (transcription factor AP-2 alpha)
- tfap2c (transcription factor AP-2 gamma (activating enhancer binding protein 2 gamma))
- tgfb3 (transforming growth factor, beta 3)
- thbs4b (thrombospondin 4b)
- tp53bp2a (tumor protein p53 binding protein, 2a)
- tp63 (tumor protein p63)
- twist3 (twist3)
- vclb (vinculin b)
- vgll4b (vestigial-like family member 4b)
- vwa2 (von Willebrand factor A domain containing 2)
- wls (Wnt ligand secretion mediator)
- wnt5b (wingless-type MMTV integration site family, member 5b)
- yap1 (Yes1 associated transcriptional regulator)
